immunodeficiency 91
Rattus norvegicus, Alliance of Genome Resources disease annotations

A primary immunodeficiency disease that is characterized by both immunodeficiency and recurrent infections, often to viruses or mycobacteria, as well as by hyperinflammation with systemic involvement and that has material basis in homozygous or compound heterozygous mutation in the ZNFX1 gene on chromosome 20q13.

Identifier: DOID:0061061
Synonyms: IMD91; immunodeficiency 91 and hyperinflammation
Parent terms: is a autosomal recessive disease; is a primary immunodeficiency disease
Evidence codes: IEA electronic annotation

Associated genes (1):
- Znfx1 (zinc finger, NFX1-type containing 1): implicated via orthology, IEA based on ZNFX1 (Hsa)
